Organism: Caenorhabditis elegans
Source: Gene Ontology annotations
Aspect: biological process
Further genes annotated only to more specific terms: 1516
Evidence codes: TAS traceable author statement

Genes annotated directly (1):
- nft-1 (Nitrilase homolog): involved in, TAS PMID:9671749

GO term: nucleobase-containing compound metabolic process
Any cellular metabolic process involving nucleobases, nucleosides, nucleotides and nucleic acids.
Identifier: GO:0006139
Synonyms: cellular nucleobase, nucleoside, nucleotide and nucleic acid metabolic process; cellular nucleobase, nucleoside, nucleotide and nucleic acid metabolism; nucleobase, nucleoside, nucleotide and nucleic acid metabolism
Parent terms: is a primary metabolic process
Child terms with annotated genes: nucleobase-containing compound biosynthetic process (1034); nucleobase-containing compound catabolic process (191); nucleobase-containing small molecule metabolic process (274); nucleic acid metabolic process (1247); polynucleotide 5' dephosphorylation (1)
